Organism: Homo sapiens
Source: miEAA, miRTarBase mature

microRNAs (10):
- hsa-miR-28-3p
- hsa-miR-3127-3p
- hsa-miR-3679-3p
- hsa-miR-4446-5p
- hsa-miR-5088-3p
- hsa-miR-5680
- hsa-miR-6508-5p
- hsa-miR-6756-3p
- hsa-miR-6826-3p
- hsa-miR-8067

microRNA set: SMIM18
